Organism: Macaca mulatta
Source: Gene Ontology annotations
Aspect: cellular component
Further genes annotated only to more specific terms: 967
Evidence codes: IEA electronic annotation

Genes annotated directly (1):
- YIPF5 (Yip1 domain family member 5): located in, IEA

GO term: nuclear outer membrane-endoplasmic reticulum membrane network
The continuous network of membranes encompassing the nuclear outer membrane and the endoplasmic reticulum membrane.
Identifier: GO:0042175
Synonyms: nuclear membrane-endoplasmic reticulum continuum; nuclear membrane-ER network
Parent terms: is a membrane; part of endomembrane system
Child terms with annotated genes: nuclear outer membrane (25); annulate lamellae (4); endoplasmic reticulum membrane (947); Nem1-Spo7 phosphatase complex (2)
